Paraclostridium sordellii ATCC 9714: curated Gene Ontology annotations
Source: UniProt-GOA
Evidence codes: IMP mutant phenotype; ISS sequence or structural similarity

toxin activity (molecular function, GO:0090729)
- tcsL (Cytotoxin-L): enables, IMP PMID:21199912

extracellular region (cellular component, GO:0005576)
- tcsL: located in, ISS

host cell endosome membrane (cellular component, GO:0044175)
- tcsL: located in, ISS

host cell plasma membrane (cellular component, GO:0020002)
- tcsL: located in, ISS
